type II terminal bouton
Drosophila melanogaster, Gene Ontology annotations

Terminal inflated portion of the axon of a non-glutamatergic neuron, containing the specialized apparatus necessary to release neurotransmitters at a regulatory synapse. The axon terminus is considered to be the whole region of thickening and the terminal bouton is a specialized region of it.

Identifier: GO:0061175
Synonyms: type II terminal button
Parent terms: is a terminal bouton
Aspect: cellular component
Evidence codes: IDA direct assay

Genes annotated directly (2):
- Cbp53E (Calbindin 53E): located in, IDA PMID:26167908
- Rab2 (Rab2): located in, IDA PMID:28455372
